# occupational diseases

Organism: Homo sapiens
Source: Harmonizome dataset GAD Gene-Disease Associations
Set type: disease
Association: gene-disease associations curated from genetic association studies
Measurement: genetic association by data aggregation from genome-wide association and other genetic association studies

Genes (11):
ALDH2, ARF1, CDKN1A, CDKN2A, CYP2E1, GADD45A, GPX1, GSTP1, MDM2, NQO1, TP53
